Set: TG(16:1(9Z)/20:3n6/18:2(9Z,12Z))
Species: Homo sapiens
Database: Harmonizome dataset HMDB Metabolites of Enzymes
Link: http://www.hmdb.ca/metabolites/HMDB48816
Set type: metabolite
Association: protein-metabolite associations by manual literature curation
Measurement: association by literature curation

Genes (34):
- APOA1 (apolipoprotein A1)
- APOA4 (apolipoprotein A4)
- APOA5 (apolipoprotein A5)
- APOB (apolipoprotein B)
- APOC3 (apolipoprotein C3)
- APOE (apolipoprotein E)
- CD36 (CD36 molecule (CD36 blood group))
- CEL (carboxyl ester lipase)
- CES1 (carboxylesterase 1)
- CETP (cholesteryl ester transfer protein)
- CPT1A (carnitine palmitoyltransferase 1A)
- CPT1B (carnitine palmitoyltransferase 1B)
- CPT2 (carnitine palmitoyltransferase 2)
- DGAT1 (diacylglycerol O-acyltransferase 1)
- DGAT2 (diacylglycerol O-acyltransferase 2)
- LIPA (lipase A, lysosomal acid type)
- LIPC (lipase C, hepatic type)
- LIPE (lipase E, hormone sensitive type)
- LIPF (lipase F, gastric type)
- LIPG (lipase G, endothelial type)
- LPL (lipoprotein lipase)
- MGLL (monoglyceride lipase)
- MOGAT1 (monoacylglycerol O-acyltransferase 1)
- MOGAT2 (monoacylglycerol O-acyltransferase 2)
- MOGAT3 (monoacylglycerol O-acyltransferase 3)
- MTTP (microsomal triglyceride transfer protein)
- P4HB (prolyl 4-hydroxylase subunit beta)
- PLB1 (phospholipase B1)
- PNLIP (pancreatic lipase)
- PNLIPRP1 (pancreatic lipase related protein 1)
- PNLIPRP2 (pancreatic lipase related protein 2 (gene/pseudogene))
- PNPLA3 (patatin like domain 3, 1-acylglycerol-3-phosphate O-acyltransferase)
- PNPLA4 (patatin like domain 4, phospholipase and triacylglycerol lipase)
- SLC27A1 (solute carrier family 27 member 1)
